microRNA set: PLAUR
Species: Homo sapiens
Database: miEAA, miRTarBase mature

microRNAs (6):
- hsa-miR-622
- hsa-miR-155-5p
- hsa-miR-204-5p
- hsa-miR-335-5p
- hsa-miR-16-5p
- hsa-miR-146a-5p
